Organism: Homo sapiens
Source: miEAA, miRTarBase mature

microRNAs (3):
hsa-miR-199a-3p, hsa-miR-423-3p, hsa-miR-98-5p

microRNA set: CDK7
